Organism: Caenorhabditis elegans
Source: Alliance of Genome Resources disease annotations
Evidence codes: IEA electronic annotation

Associated genes (1):
- odr-8 (Ufm1-specific protease): implicated via orthology, IEA based on UFSP2 (Hsa)

Disease: Beukes hip dysplasia
An osteochondrodysplasia that is characterized by bilateral dysmorphism of the proximal femur resulting in severe progressive degenerative osteoarthritis of the hip joint in early adulthood that has material basis in heterozygous mutation in UFSP2 on chromosome 4q35.1.
Identifier: DOID:0111367
Synonyms: Beukes familial hip dysplasia; BFHD; BHD; Cilliers-Beighton syndrome; Hip Dysplasia, Beukes Type; premature degenerative osteoarthropathy of hip
Parent terms: is a autosomal dominant disease; is a osteochondrodysplasia; is a Congenital Hip Dislocation
